Relations of Homo sapiens SURF2 in curated interaction databases, through Pathway Commons

SURF2 interacts with ACTR2 (BioGRID) [PMID 22863883]; AGFG1 (BioGRID) [PMID 22863883]; AKTIP (BioGRID) [PMID 27512140]; ALAD (BioGRID) [PMID 22863883]; ANKMY2 (BioGRID) [PMID 22863883]; APP (BioGRID) [PMID 21244100, 21832049]; B4GALT3 (IntAct/HPRD) [PMID 16169070]; BRIX1 (BioGRID) [PMID 26186194]; C5orf22 (IntAct/BioGRID) [PMID 26186194, 28514442, 33961781]; CRTAP (BioGRID) [PMID 22863883]; DDX18 (BioGRID) [PMID 26186194]; DDX21 (BioGRID) [PMID 33961781]; DHPS (BioGRID) [PMID 22863883]; DIABLO (BioGRID) [PMID 26344197]; DPP9 (BioGRID) [PMID 22863883]; EP300 (BioGRID) [PMID 33742100]; FCGRT (BioGRID) [PMID 33961781]; FTSJ3 (BioGRID) [PMID 26186194]; GPN1 (BioGRID) [PMID 22863883]; H2AX (IntAct/BioGRID) [PMID 26186194, 28514442, 33961781]; HEATR3 (IntAct/BioGRID) [PMID 26186194, 28514442, 33961781]; HEXIM1 (IntAct/BioGRID) [PMID 26186194, 28514442, 33961781]; HEXIM2 (IntAct/BioGRID) [PMID 28514442, 33961781]; HSF1 (BioGRID) [PMID 22863883]; HSPBP1 (BioGRID) [PMID 22863883].
SURF2 interacts with KBTBD6 (BioGRID) [PMID 33961781]; KBTBD7 (IntAct/BioGRID) [PMID 26186194, 28514442, 33961781]; KPNA6 (IntAct/BioGRID) [PMID 26186194, 28514442]; LARP1 (IntAct/BioGRID) [PMID 26186194, 28514442]; LIN28B (IntAct/BioGRID) [PMID 26186194, 28514442]; LPP (BioGRID) [PMID 22863883]; MDM2 (IntAct/BioGRID) [PMID 26186194, 28514442, 33961781]; NPLOC4 (BioGRID) [PMID 22863883]; NPTN (IntAct/BioGRID) [PMID 21900206]; OGT (BioGRID) [PMID 22863883]; P3H1 (BioGRID) [PMID 22863883]; PABPC4 (BioGRID) [PMID 26186194]; PARP6 (BioGRID) [PMID 22863883]; PLAUR (IntAct/HPRD) [PMID 16169070]; POP1 (BioGRID) [PMID 26186194]; PPME1 (BioGRID) [PMID 22863883]; PRNP (IntAct/BioGRID) [PMID 18482256]; PURA (BioGRID) [PMID 26186194, 33961781]; RBM14 (IntAct/BioGRID) [PMID 26186194, 28514442, 33961781]; RIOX2 (IntAct/BioGRID) [PMID 26186194, 28514442, 33961781]; RPL11 (IntAct/BioGRID) [PMID 26186194, 28514442, 33961781, 35271311]; RPL3 (BioGRID) [PMID 26186194]; RPL5 (IntAct/BioGRID) [PMID 21900206, 26186194, 28514442, 33961781, 35271311]; RPRD1A (BioGRID) [PMID 22863883]; RPRD1B (BioGRID) [PMID 22863883].
SURF2 interacts with RPS13 (BioGRID) [PMID 26186194]; RRS1 (IntAct/BioGRID) [PMID 26186194, 28514442, 33961781]; SSB (IntAct/BioGRID) [PMID 26186194, 28514442, 33961781]; STAT5B (BioGRID) [PMID 22863883]; TAF1 (BIND) [PMID 12808131]; TOM1L1 (BioGRID) [PMID 22863883]; TRIM27 (BioGRID) [PMID 26186194]; WDR20 (IntAct/BioGRID) [PMID 19615732]; WDR4 (BioGRID) [PMID 22863883]; YBX1 (IntAct/BioGRID) [PMID 28514442, 33961781]; ZCCHC9 (IntAct/BioGRID) [PMID 26186194, 28514442, 33961781]; ZCRB1 (IntAct/BioGRID) [PMID 26186194, 28514442, 33961781]; ZNF331 (IntAct/BioGRID) [PMID 21900206]; ZPR1 (BioGRID) [PMID 22863883]; ZRANB1 (BioGRID) [PMID 35944360].